GO term: thioether S-methyltransferase activity
Species: Sus scrofa
Database: Gene Ontology annotations
Description: Catalysis of the reaction: S-adenosyl-L-methionine(1+) + dimethyl sulfide = S-adenosyl-L-homocysteine + trimethylsulfonium.
Identifier: GO:0004790
Parent terms: is a S-methyltransferase activity; is a S-adenosylmethionine-dependent methyltransferase activity
Aspect: molecular function
Evidence codes: IEA electronic annotation

Genes annotated directly (1):
- INMT (indolethylamine N-methyltransferase): enables, IEA
